Transcription factor: NANOGNB (NANOG neighbor homeobox)
Species: Homo sapiens
Database: ChEA3 tissue library, upper GI
Content: genes co-expressed with the factor in samples of this tissue

Co-expressed genes (300):
RP11-569A2.2, SFTPD, OR8B5P, OR7E101P, SLC25A31, RP11-109L13.1, AC104076.2, AC133965.1, RPL7AP10, SLC9C2, GCNT2, RPSAP26, CTC-512J14.5, HNRNPH2, RP11-474G23.1, RP11-574M7.1, RPL21P2, RP11-524O24.2, CYP39A1, ZDHHC23, SNTG2, RP11-340I6.4, GNRH1, PRR22, ERG28,
RP11-771F20.1, RPSAP15, RPSAP61, HS2ST1, CCNG1, RP11-163E9.1, RP11-364L4.1, RP5-988G15.1, PHC1, CNBD2, RP11-346D6.4, VASH1, MRPS17P1, UGT8, CTD-3035D6.1, PEX1, AP000721.4, ARPIN, AC005086.3, DUTP8, H2BC27P, INHBE, SLC18A2, SNRPCP8, RP11-317G22.2,
PSMA2P3, CCDC150, RP11-200A13.2, RP11-235E17.2, NMD3P1, CLCN5, SPDYE8, TLL1, TLE1P1, G6PC2, KRTCAP3, ZNF454, RHOU, RPL35AP35, ZNF648, ELOVL7, CTD-2568A17.1, PEX2, BAAT, RPL8P2, ACOXL, RTBDN, ZBTB21, LRRC56, RAB33A,
RP11-463O9.1, CCL22, DUSP16, SLC15A2, IFT27, NAXD, RP11-548N1.1, ALDH6A1, RP11-478C6.2, ID1, RPS6P16, HSPB1P2, RRN3, TSGA13, SLC27A5, ZNF275, ENDOD1, STEAP1B, PI4K2B, PRPF3, SSX1, MDFIC, EIF2S3B, TEX264, ICAM4,
ZCWPW1, NAGPA, TRPC3, RPSAP19, GUSB, AGMO, SMCO4, EXPH5, CDH12P1, CDH12P3, RP11-974F13, RP11-624J6.2, NANS, METTL26, AC009413.2, RP11-744K17.8, GPER1, RP11-548K12.6, RP11-974F13.1, RPL36AP51, SOAT1, TFEB, RP11-242C24.2, UBTD2, ATP6V1C2,
LEP, COQ8A, RP11-460N11.2, PPIH, OR51E2, MRPL11, ZFAND1, FKBPL, NBDY, ZNF90P1, SLAIN2, SIRAL1, RP3-499B10.3, IRGM, RP3-342P20.2, VMAC, CDH12P4, NAT16, STAMBP, MTA3, SSX5, PDGFRL, PGP, NAALAD2, JADE3,
LIG1, TRMT61B, ERICH1, PLA2G2C, LAGE3, BANF1, DNAJB7, ITPRIPL1, RPL18P13, PAG1, DYNAP, MRPL3, SMTNL2, AOC2, PRXL2C, RPS5P2, CYP1A2, MSS51, CACNA1F, OLAH, SPDYE12, CTBP2, RP11-152F13.10, BRCA2, RP11-490K7.4,
RP11-404P21.8, CATSPERG, PFN1P6, AC006461.2, C1GALT1, RP11-26H16.1, SYNJ1, ATP6V1G1P7, ZDHHC11B, IFI27L1, RPL17P33, H3-3B, MED25, RPL21P135, DCXR, RARS2, SDR42E2, ZBTB25, POMGNT1, RPL22P22, TRPM8, GABPA, ARRDC3, TAS2R18P, P2RX4,
NCAPG, RP11-1023L17.2, NDUFA10, PNPLA1, ETV4, RP11-1134I14.2, LZTS1, RPL12P12, HIKESHI, TIAL1, COMP, ZNF33B, GAS2L3, VWA7, HTRA3, SLC24A1, ZNF326, MAP7D3, MASP2, SIGLEC16, PCDHB18P, HLTF, TP53BP2, ZC3H8, ERVFRD-1,
NDUFA13, PFDN1, PNRC2, ETFB, CCNF, RPL7P20, HNF4GP1, NR4A2, CIDECP1, HSPB1P1, MCF2L2, RP11-804H8.5, UBE2T, PDIA5, E2F5, PHB1P10, RP11-101E5.7, TNIP3, C1orf216, HSD17B4, HERC2P4, TMED1, AC003989.3, HMGB1P39, UQCRFS1,
CA8, UQCRHL, RPS27L, HSPE1P4, KRT10-AS1, PTPN12, PHACTR3, MAGI1, MORC3, ADAM1B, OPRK1, RP11-80I15.1, SUOX, KRT18P61, AC090804.1, PDE7A, GSDMA, RP11-64D22.1, GPM6B, RHBG, MKRN2OS, GMNN, GARIN6, MLH1, TET1,
IL10, DYNC1LI1, SPATA31G1, ZNF736P9Y, VPS45, CORO2A, ZC3H6, MRPL16, SPDYE10, HYKK, AGBL4, UQCRH, CSGALNACT1, ZNF138, ADGRE2, NELFE, NUP43, VILL, OR7E38P, NCMAP, RPSAP21, MAGEA10, DUSP2, KLHL15, ZNF382
